Organism: Sus scrofa
Source: Gene Ontology annotations
Aspect: molecular function
Further genes annotated only to more specific terms: 697
Evidence codes: IBA biological aspect of ancestor; IDA direct assay; IEA electronic annotation; IPI physical interaction; ISS sequence or structural similarity

Genes annotated directly (6):
- DPP4 (dipeptidyl peptidase 4): enables, ISS; IEA
- NPPC (natriuretic peptide C): enables, ISS; IEA
- NRG3 (neuregulin 3): enables, IEA; IBA
- PLA2G1B (phospholipase A2 group IB): enables, IPI with UniProtKB:Q62028-PRO_0000311251 PMID:11830583; IDA PMID:1918029; IPI with UniProtKB:Q62028 PMID:7925459; IBA; 1 more
- TGFB2 (transforming growth factor beta 2): enables, ISS
- TIGIT (T cell immunoreceptor with Ig and ITIM domains): enables, IEA; IBA

Genes annotated directly: enables, IBA; IEA (14):
- P04416
- CNPY4
- SRPX2 (sushi repeat containing protein X-linked 2)
- CNPY3
- ANGPTL1 (angiopoietin like 1)
- APP (amyloid beta precursor protein)
- GUSB (glucuronidase beta)
- BTNL2 (butyrophilin like 2)
- SRC (SRC proto-oncogene, non-receptor tyrosine kinase)
- VTCN1 (V-set domain containing T cell activation inhibitor 1)
- ANKRD13C (ankyrin repeat domain 13C)
- NXPH3 (neurexophilin 3)
- RSPO1 (R-spondin 1)
- NXPH1 (neurexophilin 1)

Genes annotated directly: enables, IEA (159):
EDA NRG2 ASIP PDGFRB TLR4 LAMA1 MTSS1 WNT5A RND1 MBL2 F2R PECR WNT3A C1QTNF2 ARRB2 GIPC1 WNT9B SEMA4D HCST TRDN GLMN WNT10B GLA WNT4 NPFF
FZD1 ITPRID2 MSTN EDN1 TGFBR1 WIPI1 FN1 SLIT3 CD22 NRG1 SMARCD3 NPPA WNT7B IZUMO1R ADCYAP1 SLIT2 FGB WNT10A FKBP1B HNF4A PANX1 GSK3A LAMA4 LGI1 C1QL1
CADM1 INHA LRRC4B TLR6 LRP6 ITGA5 PLAT LBP HRG PTPRC WNT8B IL27 NTF3 WNT5B ARTN WNT1 NCK1 EPHB2 RASA1 SERPINE2 TNFSF18 NHERF2 RARA ENSA GDF11
LAMA2 MCHR1 MAP3K7 RAB8B BBS1 ERBB2 SERPINE1 WNT6 WNT11 DDX54 ABCA12 STRAP WNT8A WNT9A FGG RIPK2 MYO1C WNT2B PDPN HFE PRTN3 GJA1 NGF LAMA3 PLAUR
F2 CTNND1 KNG1 CLCF1 TESPA1 TRPC1 LAMA5 PSMC5 CLU DNAJB11 GABRB3 WNT3 CD2 DMTN DVL3 BAG6 WNT2 NCOA2 LEPROT NPPB LIF NTN3 ARRB1 NRIP1 IRS1
TYROBP AMH HJV RSPO3 CNTFR IZUMO1 ABCA1 WNT7A ANG SYK APOE SEMA3G NTF4 WNT16 PSPN LPL LRIG2 A2M RARRES2 AGRP BOK RSPO2 SCYL2 FGA ITPRID1
CTNNB1 JAK2 BDNF REN GBA1 GAS6 IL29 SSTR3 INHBA

Genes annotated directly: enables, IBA (49):
- A0A287B6G2
- A0A5G2QDW5
- ANGPTL6 (angiopoietin like 6)
- BEX3 (brain expressed X-linked 3)
- BEX5 (brain expressed X-linked 5)
- BLK (BLK proto-oncogene, Src family tyrosine kinase)
- BTN1A1 (butyrophilin subfamily 1 member A1)
- BTNL9 (butyrophilin like 9)
- CAPRIN2 (caprin family member 2)
- CD276 (CD276 molecule)
- CD4 (CD4 molecule)
- EGFL7 (EGF like domain multiple 7)
- EGFL8 (EGF like domain multiple 8)
- ERMAP (erythroblast membrane associated protein)
- FCN1 (ficolin (collagen/fibrinogen domain containing) 1)
- FCN2 (ficolin 2)
- FGR (FGR proto-oncogene, Src family tyrosine kinase)
- FRK (fyn related Src family tyrosine kinase)
- FYN (FYN proto-oncogene, Src family tyrosine kinase)
- HAP1 (huntingtin associated protein 1)
- HCK (HCK proto-oncogene, Src family tyrosine kinase)
- HGF (hepatocyte growth factor)
- HHLA2 (HHLA2 member of B7 family)
- HILPDA (hypoxia inducible lipid droplet associated)
- ICOSLG (inducible T cell costimulator ligand)
- ILK (integrin linked kinase)
- K7GLN3
- LCK (LCK proto-oncogene, Src family tyrosine kinase)
- LOC100512174 (butyrophilin-like protein 1)
- LOC100513130 (brain expressed, X-linked 1)
- LOC100513868 (butyrophilin-like protein 1)
- NPVF (neuropeptide VF precursor)
- NSG1 (neuronal vesicle trafficking associated 1)
- NXPH2 (neurexophilin 2)
- NXPH4 (neurexophilin 4)
- PDZK1 (PDZ domain containing 1)
- PIK3AP1 (phosphoinositide-3-kinase adaptor protein 1)
- PLA2G2C (phospholipase A2 group IIC)
- PLG (plasminogen)
- PTK6 (protein tyrosine kinase 6)
- SRMS (src-related kinase lacking C-terminal regulatory tyrosine and N-terminal myristylation sites)
- TENM1 (teneurin transmembrane protein 1)
- TENM2 (teneurin transmembrane protein 2)
- TENM3 (teneurin transmembrane protein 3)
- TENM4 (teneurin transmembrane protein 4)
- THPO (thrombopoietin)
- VWDE (von Willebrand factor D and EGF domains)
- WIF1 (WNT inhibitory factor 1)
- YES1 (YES proto-oncogene 1, Src family tyrosine kinase)

GO term: signaling receptor binding
Binding to one or more specific sites on a receptor molecule, a macromolecule that undergoes combination with a hormone, neurotransmitter, drug or intracellular messenger to initiate a change in cell function.
Identifier: GO:0005102
Parent terms: is a protein binding
Child terms with annotated genes: G protein-coupled receptor binding (209); Notch binding (26); patched binding (5); receptor tyrosine kinase-like orphan receptor binding (1); scavenger receptor binding (1); cytokine receptor binding (217); insulin receptor binding (14); insulin-like growth factor receptor binding (9); integrin binding (89); aryl hydrocarbon receptor binding (4); benzodiazepine receptor binding (2); semaphorin receptor binding (22); receptor tyrosine kinase binding (54); acetylcholine receptor binding (5); receptor serine/threonine kinase binding (13); apolipoprotein receptor binding (4); immunoglobulin receptor binding (12); glutamate receptor binding (15); Toll-like receptor binding (10); neuropilin binding (14); RIG-I binding (3); neurexin family protein binding (12); MHC protein binding (16); T cell receptor binding (3); CD4 receptor binding (5); CD8 receptor binding (1); peroxisome proliferator activated receptor binding (4); ErbB-3 class receptor binding (3); natural killer cell lectin-like receptor binding (6); ephrin receptor binding (18); Roundabout binding (4); RAGE receptor binding (5); GABA receptor binding (10); hormone receptor binding (23); lipoprotein particle receptor binding (19); growth factor receptor binding (101); receptor-receptor interaction (3); neuroligin family protein binding (3); transferrin receptor binding (7); leptin receptor binding (3); netrin receptor binding (2)
